Organism: Rattus norvegicus
Source: Rat Genome Database disease ontology annotations
Evidence codes: ISO sequence orthology

Genes annotated directly (1):
- Mafa (MAF bZIP transcription factor A): ISO from OMIM; ISO from ClinVar PMID:25741868

Disease: Islet Cell Adenomatosis
Identifier: DOID:9004540
Synonyms: INSDM; insulinomatosis and diabetes mellitus
Parent terms: is a Islet Cell Adenoma
